Organism: Homo sapiens
Source: Harmonizome dataset Pathway Commons Protein-Protein Interactions
Set type: interacting protein
Association: protein-protein associations from low-throughput or high-throughput protein-protein interaction data
Measurement: association by data aggregation

Genes (22):
- CUL2 (cullin 2)
- CUL4A (cullin 4A)
- KLHL22 (kelch like family member 22)
- PJA2 (praja ring finger ubiquitin ligase 2)
- CUL3 (cullin 3)
- BIRC2 (baculoviral IAP repeat containing 2)
- CUL4B (cullin 4B)
- CUL1 (cullin 1)
- WDR26 (WD repeat domain 26)
- UBC (ubiquitin C)
- AMFR (autocrine motility factor receptor)
- BRWD1 (bromodomain and WD repeat domain containing 1)
- WDR11 (WD repeat domain 11)
- UBXN7 (UBX domain protein 7)
- SKP1 (S-phase kinase associated protein 1)
- KLHL12 (kelch like family member 12)
- UBR4 (ubiquitin protein ligase E3 component n-recognin 4)
- KLHDC2 (kelch domain containing 2)
- ELOB (elongin B)
- UBR1 (ubiquitin protein ligase E3 component n-recognin 1)
- UBR2 (ubiquitin protein ligase E3 component n-recognin 2)
- DDB1 (damage specific DNA binding protein 1)

Set: BRWD3
bromodomain and WD repeat domain containing 3. The protein encoded by this gene contains a bromodomain and several WD repeats. It is thought to have a chromatin-modifying function, and may thus play a role in transcription. Mutations in this gene cause mental retardation X-linked type 93, which is also referred to as mental retardation X-linked with macrocephaly. This gene is also associated with translocations in patients with B-cell chronic lymphocytic leukemia. [provided by RefSeq, May 2010] (NCBI Entrez Gene Database, 254065)
Link: http://www.ncbi.nlm.nih.gov/gene/254065
